Organism: Rattus norvegicus
Source: Gene Ontology annotations
Aspect: biological process
Evidence codes: IMP mutant phenotype; ISO sequence orthology

Genes annotated directly (2):
- Bcl6 (BCL6, transcription repressor): acts upstream of or within, ISO
- Hmox1 (heme oxygenase 1): involved in, IMP PMID:17234154

GO term: negative regulation of mast cell cytokine production
Any process that stops, prevents, or reduces the frequency, rate, or extent of mast cell cytokine production.
Identifier: GO:0032764
Synonyms: down regulation of mast cell cytokine production; down-regulation of mast cell cytokine production; downregulation of mast cell cytokine production
Parent terms: is a negative regulation of cytokine production involved in immune response; is a regulation of mast cell cytokine production
Regulates: negatively regulates mast cell cytokine production
